Therapeutic Target Database, literature-reported target

Drugs by highest clinical status
Investigative: Shikimate-3-Phosphate (inhibitor); Glyphosate (inhibitor); Formic Acid (inhibitor)

Function: Catalyzes the transfer of the enolpyruvyl moiety of phosphoenolpyruvate (PEP) to the 5-hydroxyl of shikimate-3- phosphate (S3P) to produce enolpyruvyl shikimate-3-phosphate and inorganic phosphate.
EC number: EC 2.5.1.19
Class: Alkyl aryl transferase
Synonyms: aroA of Escherichia coli; EPSPS of Escherichia coli; EPSP synthase of Escherichia coli; 5-enolpyruvylshikimate-3-phosphate synthase of Escherichia coli
Gene: Bact aroA
Target: Bacterial Phosphoshikimate1-carboxyvinyltransferase (Bact aroA)
